microtubule organizing center organization
Caenorhabditis elegans, Gene Ontology annotations

A process that is carried out at the cellular level which results in the assembly, arrangement of constituent parts, or disassembly of a microtubule organizing center, a structure from which microtubules grow.

Identifier: GO:0031023
Synonyms: microtubule organising center organisation
Parent terms: is a microtubule-based process; is a cellular component organization; part of microtubule cytoskeleton organization
Child terms with annotated genes: centrosome cycle (30); ciliary basal body organization (1); centriole assembly (10)
Aspect: biological process
Evidence codes: IEA electronic annotation; IMP mutant phenotype

Genes annotated directly (3):
- bmk-1 (Kinesin-like protein): involved in, IEA
- cyk-3 (Ubiquitin carboxyl-terminal hydrolase cyk-3): involved in, IMP (happens during WBls:0000003) PMID:11683918
- lem-2 (LEM protein 2): involved in, IMP PMID:25653391

Further genes annotated to more specific terms (33):
wdr-62, mett-10, him-3, cyb-3, grdn-1, par-6, rec-8, H05L14.3, F01G10.5, chp-1, lin-5, sep-1, sas-6, let-92, plk-1, nud-2, R08D7.5, C09G1.4, ify-1, F54A3.2, zyg-9, lis-1, htp-2, spd-2, sas-4,
szy-2, spd-5, zyg-1, htp-1, sur-6, bbs-4, sas-5, paa-1
